DNA-(apurinic or apyrimidinic site) endonuclease activity
Candidozyma auris, Gene Ontology annotations

Catalysis of the cleavage of the C-O-P bond in the AP site created when DNA glycosylase removes a damaged base, involved in the DNA base excision repair pathway (BER).

Identifier: GO:0003906
Synonyms: abasic deoxyendoribonuclease activity; AP deoxyendoribonuclease activity; apurinic deoxyendoribonuclease activity; apurinic/apyrimidinic endodeoxyribonuclease activity; apyrimidinic deoxyendoribonuclease activity; deoxyribonuclease (apurinic or apyrimidinic) activity
Parent terms: is a DNA endonuclease activity
Child terms with annotated genes: class I DNA-(apurinic or apyrimidinic site) endonuclease activity (1)
Aspect: molecular function
Evidence codes: IEA electronic annotation

Genes annotated directly (2):
- B9J08_005496: enables, IEA
- CJI97_005578: enables, IEA

Further genes annotated to more specific terms (1):
B9J08_002890
